Disease: familial adult myoclonic epilepsy 7
Species: Drosophila melanogaster
Database: Alliance of Genome Resources disease annotations
Description: A familial adult myoclonic epilepsy that has material basis in a heterozygous 5-bp repeat expansion in the RAPGEF2 gene on chromosome 4q32.1.
Identifier: DOID:0111694
Synonyms: BAFME7; BENIGN ADULT FAMILIAL MYOCLONIC EPILEPSY 7; FAME7; familial cortical myoclonic tremor and epilepsy 7; familial cortical myoclonic tremor with epilepsy 7; FCMTE7
Parent terms: is a autosomal dominant disease; is a familial adult myoclonic epilepsy
Evidence codes: IEA electronic annotation

Associated genes (1):
- PDZ-GEF (PDZ domain-containing guanine nucleotide exchange factor): implicated via orthology, IEA based on RAPGEF2 (Hsa)
